sensitive to terbinafine (part 1 of 2)
Schizosaccharomyces pombe, PomBase single-locus phenotype annotations

A phenotype observed in the vegetative growth phase of the life cycle in which cells show increased sensitivity to terbinafine. Cells stop growing (and may die) at a concentration of terbinafine that allows wild type cells to grow.

Identifier: FYPO:0002328
Synonyms: hypersensitive to terbinafine; sensitive to terbinafine during vegetative growth
Parent terms: is a increased sensitivity to chemical during vegetative growth

Genes whose perturbation gives this phenotype (593):
- aah1: aah1delta (deletion, cell growth assay) PMID:37787768
- aca1: aca1delta (deletion, cell growth assay) PMID:37787768
- ace2: ace2delta (deletion, cell growth assay) PMID:37787768
- ada1: ada1delta (deletion, cell growth assay) PMID:37787768
- ada2 (SAGA complex subunit Ada2): ada2delta (deletion, cell growth assay) PMID:22252817
- ade2: ade2delta (deletion, cell growth assay) PMID:37787768
- ade3: ade3delta (deletion, cell growth assay) PMID:37787768
- ade5: ade5delta (deletion, cell growth assay) PMID:37787768
- adn3 (transcription factor Adn3): adn3delta (deletion, cell growth assay) PMID:37787768
- agl1: agl1delta (deletion, cell growth assay) PMID:37787768
- agn1: agn1delta (deletion, cell growth assay) PMID:37787768
- ago1: ago1delta (deletion, cell growth assay) PMID:37787768
- aim22: aim22delta (deletion, cell growth assay) PMID:37787768
- aim41: aim41delta (deletion, cell growth assay) PMID:37787768
- alg14: alg14delta (deletion, cell growth assay) PMID:37787768
- alg6: alg6delta (deletion, cell growth assay) PMID:37787768
- alg8: alg8delta (deletion, cell growth assay) PMID:37787768
- alp14: alp14delta (deletion, cell growth assay) PMID:37787768
- ani1: ani1delta (deletion, cell growth assay) PMID:37787768
- apl5: apl5delta (deletion, cell growth assay) PMID:22252817
- apl6: apl6delta (deletion, cell growth assay) PMID:22252817
- apm1: apm1delta (deletion, cell growth assay) PMID:22252817
- apm3: apm3delta (deletion, cell growth assay) PMID:22252817
- apn2: apn2delta (deletion, cell growth assay) PMID:37787768
- apq12: apq12delta (deletion, microscopy) PMID:22042620
- aps3: aps3delta (deletion, cell growth assay) PMID:22252817
- arb1: arb1delta (deletion, cell growth assay) PMID:37787768
- arf6: arf6delta (deletion, cell growth assay) PMID:37787768
- arg1: arg1delta (deletion, cell growth assay) PMID:37787768
- arg6: arg6delta (deletion, cell growth assay) PMID:37787768
- arp6: arp6delta (deletion, cell growth assay) PMID:37787768
- arv1: arv1delta (deletion, cell growth assay) PMID:37787768
- atf1 (Atf-CREB family transcription factor Atf1): atf1delta (deletion, cell growth assay) PMID:37787768
- atg1 (autophagy serine/threonine protein kinase Atg1): atg1delta (deletion, cell growth assay) PMID:37787768
- atg101: atg101delta (deletion, cell growth assay) PMID:37787768
- atg14: atg14delta (deletion, cell growth assay) PMID:37787768
- atg16: atg16delta (deletion, cell growth assay) PMID:37787768
- atg1802: atg1802delta (deletion, cell growth assay) PMID:22252817
- atg1803 (WD repeat-containing protein Atg1803): atg1803delta (deletion, cell growth assay) PMID:37787768
- atg2: atg2delta (deletion, cell growth assay) PMID:37787768
- atg24: atg24delta (deletion, cell growth assay) PMID:37787768
- atg4: atg4delta (deletion, cell growth assay) PMID:22252817
- atg8: atg8delta (deletion, cell growth assay) PMID:37787768
- atg9: atg9delta (deletion, cell growth assay) PMID:37787768
- atp10: atp10delta (deletion, cell growth assay) PMID:37787768
- atp23: atp23delta (deletion, cell growth assay) PMID:37787768
- atp25: atp25delta (deletion, cell growth assay) PMID:37787768
- ayr1: ayr1delta (deletion, cell growth assay) PMID:37787768
- bag101: bag101delta (deletion, cell growth assay) PMID:37787768
- bch1: bch1delta (deletion, cell growth assay) PMID:37787768
- bdc1: bdc1delta (deletion, cell growth assay) PMID:37787768
- bfr1: bfr1delta (deletion, cell growth assay) PMID:21340088; bfr1delta (deletion, cell growth assay) PMID:37787768; bfr1delta (deletion, cell growth assay) PMID:33223513
- blt1: blt1delta (deletion, cell growth assay) PMID:37787768
- brl2 (histone H2B-K119 ubiquitin ligase complex (HULC) subunit, ubiquitin-protein ligase E3 Brl2): brl2delta (deletion, cell growth assay) PMID:22252817
- brr6: brr6.ts8 (amino_acid_mutation, Not assayed or wild type, microscopy) PMID:22042620; brr6-ds1 (amino_acid_mutation, Not assayed or wild type, microscopy) PMID:22042620
- bud20: bud20delta (deletion, cell growth assay) PMID:37787768
- cat1: cat1delta (deletion, cell growth assay) PMID:22252817
- cbh1: cbh1delta (deletion, cell growth assay) PMID:37787768
- cch1: cch1delta (deletion, cell growth assay) PMID:22252817
- ccr1: ccr1delta (deletion, cell growth assay) PMID:32571823
- ccr4: ccr4delta (deletion, cell growth assay) PMID:22252817
- cdt2: cdt2delta (deletion, cell growth assay) PMID:22252817
- cgr1: cgr1delta (deletion, cell growth assay) PMID:22252817
- cgs2: cgs2delta (deletion, cell growth assay) PMID:37787768
- chr4: chr4delta (deletion, cell growth assay) PMID:37787768
- cid14: cid14delta (deletion, cell growth assay) PMID:37787768
- cip2: cip2delta (deletion, cell growth assay) PMID:22252817
- coa2: coa2delta (deletion, cell growth assay) PMID:37787768
- coa3: coa3delta (deletion, cell growth assay) PMID:37787768
- coq11: coq11delta (deletion, cell growth assay) PMID:37787768
- coq12: coq12delta (deletion, cell growth assay) PMID:22252817
- cox16: cox16delta (deletion, cell growth assay) PMID:37787768
- cox20: cox20delta (deletion, cell growth assay) PMID:37787768
- cox4: cox4delta (deletion, cell growth assay) PMID:37787768
- cox5: cox5delta (deletion, cell growth assay) PMID:37787768
- cph1: cph1delta (deletion, cell growth assay) PMID:22252817
- cps3: cps3delta (deletion, cell growth assay) PMID:22252817
- csc4 (protein Csc4): csc4delta (deletion, cell growth assay) PMID:37787768
- css1 (inositol phosphosphingolipid phospholipase C Css1): css1delta (deletion, cell growth assay) PMID:37787768
- csx1: csx1delta (deletion, cell growth assay) PMID:37787768
- ctp1: ctp1delta (deletion, cell growth assay) PMID:22252817
- ctr1: ctr1delta (deletion, cell growth assay) PMID:37787768
- cum1: cum1delta (deletion, cell growth assay) PMID:37787768
- cwf29: cwf29delta (deletion, cell growth assay) PMID:37787768
- cyb502: cyb502delta (deletion, cell growth assay) PMID:37787768
- cys12: cys12delta (deletion, cell growth assay) PMID:22252817
- dbl3: dbl3delta (deletion, cell growth assay) PMID:37787768
- dbl6 (protein Dbl6): dbl6delta (deletion, cell growth assay) PMID:37787768
- ddb1: ddb1delta (deletion, cell growth assay) PMID:22252817
- ddr48: ddr48delta (deletion, cell growth assay) PMID:37787768
- deg1: deg1delta (deletion, cell growth assay) PMID:37787768
- dga1: dga1delta (deletion, cell growth assay) PMID:22252817
- dhm2: dhm2delta (deletion, cell growth assay) PMID:37787768
- dia4: dia4delta (deletion, cell growth assay) PMID:37787768
- did4: did4delta (deletion, cell growth assay) PMID:29856841
- dip5: dip5delta (deletion, cell growth assay) PMID:37787768
- dis32: dis32delta (deletion, cell growth assay) PMID:37787768
- dlc2: dlc2delta (deletion, cell growth assay) PMID:37787768
- dml1: dml1delta (deletion, cell growth assay) PMID:37787768
- dnf2: dnf2delta (deletion, cell growth assay) PMID:37787768
- dnt1: dnt1delta (deletion, cell growth assay) PMID:37787768
- dot2 (ESCRT-II subunit protein Dot2): dot2delta (deletion, cell growth assay) PMID:29856841
- dph3 (diphthamide biosynthesis protein Dph3): dph3delta (deletion, cell growth assay) PMID:37787768
- dph6: dph6delta (deletion, cell growth assay) PMID:22252817
- dsc1 (ubiquitin-protein ligase E3): dsc1delta (deletion, cell growth assay) PMID:37787768
- dsc3: dsc3delta (deletion, cell growth assay) PMID:37787768
- dsc4: dsc4delta (deletion, cell growth assay) PMID:37787768
- duc2: duc2delta (deletion, cell growth assay) PMID:37787768
- ecl3: ecl3delta (deletion, cell growth assay) PMID:37787768
- ecm33: ecm33delta (deletion, cell growth assay) PMID:37787768
- efr3: efr3delta (deletion, cell growth assay) PMID:37787768
- ell1: ell1delta (deletion, cell growth assay) PMID:37787768
- elp1: elp1delta (deletion, cell growth assay) PMID:22252817
- elp5: elp5delta (deletion, cell growth assay) PMID:37787768
- emc6: emc6delta (deletion, cell growth assay) PMID:37787768
- emi5: sdh5delta (deletion, cell growth assay) PMID:37787768
- end4: end4delta (deletion, cell growth assay) PMID:22252817
- ent3: ent3delta (deletion, cell growth assay) PMID:22252817
- ept1 (CDP-alcohol phosphatidyltransferase class-I family protein): ept1delta (deletion, cell growth assay) PMID:37787768
- erd101: erd101delta (deletion, cell growth assay) PMID:22252817
- erf2: erf2delta (deletion, cell growth assay) PMID:37787768
- erg28: erg28delta (deletion, cell growth assay) PMID:37787768
- erg4: erg4delta (deletion, cell growth assay) PMID:22252817
- eri1: eri1delta (deletion, cell growth assay) PMID:37787768
- erp2 (COPII-coated vesicle-associated protein Erp2/3/4): erp2delta (deletion, cell growth assay) PMID:37787768
- etr1: etr1delta (deletion, cell growth assay) PMID:37787768
- exo1: exo1delta (deletion, cell growth assay) PMID:37787768
- exo70: exo70delta (deletion, cell growth assay) PMID:37787768
- fab1: fab1delta (deletion, cell growth assay) PMID:37787768
- fex2: fex2delta (deletion, cell growth assay) PMID:37787768
- fft3: fft3delta (deletion, cell growth assay) PMID:37787768
- fin1: fin1delta (deletion, cell growth assay) PMID:37787768
- fmd2: fmd2delta (deletion, cell growth assay) PMID:37787768
- fmp40: sel0delta (deletion, cell growth assay) PMID:37787768
- for3: for3delta (deletion, cell growth assay) PMID:37787768
- fpb26: fbp26delta (deletion, cell growth assay) PMID:37787768
- fra3: fra3delta (deletion, cell growth assay) PMID:37787768
- fsh2: fsh2delta (deletion, cell growth assay) PMID:37787768
- gar2: gar2delta (deletion, cell growth assay) PMID:37787768
- gcn1 (translation initiation regulator Gcn1): gcn1delta (deletion, cell growth assay) PMID:37787768
- gdh1 (NADP-specific glutamate dehydrogenase Gdh1): gdh1delta (deletion, cell growth assay) PMID:37787768
- gef3: gef3delta (deletion, cell growth assay) PMID:37787768
- get2: get2delta (deletion, cell growth assay) PMID:37787768
- get4: get4delta (deletion, cell growth assay) PMID:37787768
- gga22: gga22delta (deletion, cell growth assay) PMID:22252817
- ght8: ght8delta (deletion, cell growth assay) PMID:37787768
- gid1: gid1delta (deletion, cell growth assay) PMID:37787768
- gid5: gid5delta (deletion, cell growth assay) PMID:37787768
- git11: git11delta (deletion, cell growth assay) PMID:22252817
- git3 (G-protein-coupled receptor Git3): git3delta (deletion, cell growth assay) PMID:22252817
- git5: git5delta (deletion, cell growth assay) PMID:22252817
- glm2: glm2delta (deletion, cell growth assay) PMID:37787768
- gma12: gma12delta (deletion, cell growth assay) PMID:37787768
- gmh4: gmh4delta (deletion, cell growth assay) PMID:37787768
- gms1: gms1delta (deletion, cell growth assay) PMID:22252817
- gnr1: gnr1delta (deletion, cell growth assay) PMID:37787768
- gos1: gos1delta (deletion, cell growth assay) PMID:22252817; gos1delta (deletion, cell growth assay) PMID:37787768
- gpa2: gpa2delta (deletion, cell growth assay) PMID:22252817
- gpd2: gpd2delta (deletion, cell growth assay) PMID:37787768
- gpl1: gpl1delta (deletion, cell growth assay) PMID:37787768
- gpp74: gpp74delta (deletion, cell growth assay) PMID:37787768
- grn1: grn1delta (deletion, cell growth assay) PMID:37787768
- gst2: gst2delta (deletion, cell growth assay) PMID:37787768
- gyp1 (GTPase-activating protein Gyp1): gyp1delta (deletion, cell growth assay) PMID:37787768
- hal3: hal3delta (deletion, cell growth assay) PMID:37787768
- hel2: rqt1delta (deletion, cell growth assay) PMID:22252817
- hgh1: hgh1delta (deletion, cell growth assay) PMID:37787768
- hip4: hip4delta (deletion, cell growth assay) PMID:37787768
- his1 (ATP phosphoribosyltransferase): his1delta (deletion, cell growth assay) PMID:37787768
- his3: his3delta (deletion, cell growth assay) PMID:37787768
- hmg1: hmg1-1 (partial_amino_acid_deletion, Not assayed or wild type, cell growth assay) PMID:23145048
- hmt2: hmt2delta (deletion, cell growth assay) PMID:37787768
- hob3 (BAR adaptor protein Hob3): hob3delta (deletion, cell growth assay) PMID:37787768
- hos2: hos2delta (deletion, cell growth assay) PMID:37787768
- hrd1: hrd1delta (deletion, cell growth assay) PMID:37787768
- hsp3101: hsp3101delta (deletion, cell growth assay) PMID:37787768
- ies6: ies6delta (deletion, cell growth assay) PMID:37787768
- igo1: igo1delta (deletion, cell growth assay) PMID:37787768
- ilv3: ilv3delta (deletion, cell growth assay) PMID:37787768
- ilv5: ilv5delta (deletion, cell growth assay) PMID:37787768
- imt1: imt1delta (deletion, cell growth assay) PMID:37787768
- imt3: imt3delta (deletion, cell growth assay) PMID:37787768
- inh1: inh1delta (deletion, cell growth assay) PMID:37787768
- inp53: inp53delta (deletion, cell growth assay) PMID:37787768
- int6: int6delta (deletion, cell growth assay) PMID:37787768
- ipk1: ipk1delta (deletion, cell growth assay) PMID:37787768
- isp3: isp3delta (deletion, cell growth assay) PMID:37787768
- iss10: iss10delta (deletion, cell growth assay) PMID:37787768
- iss9: iss9delta (deletion, cell growth assay) PMID:22252817
- isu1: isu1delta (deletion, cell growth assay) PMID:37787768
- itr1 (myo-inositol transmembrane transporter Itr1): itr1delta (deletion, cell growth assay) PMID:37787768
- iws1: iws1delta (deletion, cell growth assay) PMID:22252817
- kap111 (karyopherin Kap111): kap111delta (deletion, cell growth assay) PMID:37787768
- kex1: kex1delta (deletion, cell growth assay) PMID:37787768
- kgd2: kgd2delta (deletion, cell growth assay) PMID:37787768
- kin1: kin1delta (deletion, cell growth assay) PMID:37787768
- knk1: knk1delta (deletion, cell growth assay) PMID:37787768
- ksp1 (serine/threonine protein kinase Ksp1): ksp1delta (deletion, cell growth assay) PMID:37787768
- lag1: lag1delta (deletion, cell growth assay) PMID:37787768
- ldb1: ldb1delta (deletion, cell growth assay) PMID:37787768
- leu1: leu1delta (deletion, cell growth assay) PMID:37787768
- leu5: leu5delta (deletion, cell growth assay) PMID:37787768
- lmb1: lmb1delta (deletion, cell growth assay) PMID:37787768
- lsb4: lsb4delta (deletion, cell growth assay) PMID:37787768
- lsd1: lsd1delta (deletion, cell growth assay) PMID:22252817
- lys2: lys2delta (deletion, cell growth assay) PMID:37787768
- lys9: lys9delta (deletion, cell growth assay) PMID:22252817
- mag2: mag2delta (deletion, cell growth assay) PMID:37787768
- mal1: mal1delta (deletion, cell growth assay) PMID:37787768
- mam3 (cell surface adhesion protein for conjugation Mam3): mam3delta (deletion, cell growth assay) PMID:37787768
- mbx1: mbx1delta (deletion, cell growth assay) PMID:37787768
- mbx2: mbx2delta (deletion, cell growth assay) PMID:37787768
- mcl1: mcl1delta (deletion, cell growth assay) PMID:22252817
- med1: med1delta (deletion, cell growth assay) PMID:37787768
- med10 (mediator complex subunit Med10): med10delta (deletion, cell growth assay) PMID:22252817
- med13: med13delta (deletion, cell growth assay) PMID:37787768
- med6: med6delta (deletion, cell growth assay) PMID:37787768
- mei3: mei3delta (deletion, cell growth assay) PMID:37787768
- mek1: mek1delta (deletion, cell growth assay) PMID:37787768
- met8: met8delta (deletion, cell growth assay) PMID:37787768
- meu22: meu22delta (deletion, cell growth assay) PMID:37787768
- meu23: meu23delta (deletion, cell growth assay) PMID:37787768
- meu31: meu31delta (deletion, cell growth assay) PMID:37787768
- meu34: meu34delta (deletion, cell growth assay) PMID:37787768
- meu7: meu7delta (deletion, cell growth assay) PMID:37787768
- mga2: mga2delta (deletion, cell growth assay) PMID:37787768
- mhf2: mhf2delta (deletion, cell growth assay) PMID:37787768
- mid2 (septin ring organizing protein): mid2delta (deletion, cell growth assay) PMID:37787768
- mim1: mim1delta (deletion, cell growth assay) PMID:37787768
- mks1 (protein Mks1): mks1delta (deletion, cell growth assay) PMID:37787768
- mlg1: mlg1delta (deletion, cell growth assay) PMID:37787768
- mmb1: mmb1delta (deletion, cell growth assay) PMID:37787768
- mmf2: mmf2delta (deletion, cell growth assay) PMID:37787768
- mms1: mms1delta (deletion, cell growth assay) PMID:37787768
- mod5: mod5delta (deletion, cell growth assay) PMID:37787768
- mpa1 (protein Mpa1): mpa1delta (deletion, cell growth assay) PMID:37787768
- mpf1 (meiotic PUF family protein 1): mpf1delta (deletion, cell growth assay) PMID:37787768
- mpg2: mpg2delta (deletion, cell growth assay) PMID:37787768
- mrh5: mrh5delta (deletion, cell growth assay) PMID:22252817
- msd1: msd1delta (deletion, cell growth assay) PMID:37787768
- mso1: mso1delta (deletion, cell growth assay) PMID:37787768
- mss1: mss1delta (deletion, cell growth assay) PMID:37787768
- mti2: mti2delta (deletion, cell growth assay) PMID:37787768
- mug112 (protein Mug112): mug112delta (deletion, cell growth assay) PMID:37787768
- mug115: mug115delta (deletion, cell growth assay) PMID:37787768
- mug123 (protein mug123): mug123delta (deletion, cell growth assay) PMID:37787768
- mug14 (adducin, involved in actin cytoskeleton organization): mug14delta (deletion, cell growth assay) PMID:22252817
- mug15: mug15delta (deletion, cell growth assay) PMID:37787768
- mug150: mug150delta (deletion, cell growth assay) PMID:37787768
- mug57: mug57delta (deletion, cell growth assay) PMID:37787768
- mug62: mug62delta (deletion, cell growth assay) PMID:37787768
- mug65: spo73delta (deletion, cell growth assay) PMID:37787768
- mug68: mug68delta (deletion, cell growth assay) PMID:37787768
- mug8: mug8delta (deletion, cell growth assay) PMID:37787768
- mug98: mug98delta (deletion, cell growth assay) PMID:37787768
- mus81: mus81delta (deletion, cell growth assay) PMID:37787768
- myo1: myo1delta (deletion, cell growth assay) PMID:37787768
- myo52 (myosin type V): myo52delta (deletion, cell growth assay) PMID:37787768
- myp2: myp2delta (deletion, cell growth assay) PMID:37787768
- nap1: nap1delta (deletion, cell growth assay) PMID:37787768
- nas2: nas2delta (deletion, cell growth assay) PMID:37787768
- nbr1: nbr1delta (deletion, cell growth assay) PMID:37787768
- nbs1: nbs1delta (deletion, cell growth assay) PMID:37787768
- ndi1: ndi1delta (deletion, cell growth assay) PMID:37787768
- new25: new25delta (deletion, cell growth assay) PMID:37787768
- ngl1: ngl1delta (deletion, cell growth assay) PMID:22252817
- nic1: nic1delta (deletion, cell growth assay) PMID:37787768
- nif1: nif1delta (deletion, cell growth assay) PMID:37787768
- nmd5: nmd5delta (deletion, cell growth assay) PMID:37787768
- nog2: nog2delta (deletion, cell growth assay) PMID:22252817
- npp106: npp106delta (deletion, cell growth assay) PMID:37787768
- nrf1: vtc1delta (deletion, cell growth assay) PMID:37787768
- nrk1: nrk1delta (deletion, cell growth assay) PMID:37787768
- nup124 (nucleoporin Nup124): nup124delta (deletion, cell growth assay) PMID:37787768
- nup132: nup132delta (deletion, cell growth assay) PMID:37787768
- nup37: nup37delta (deletion, cell growth assay) PMID:37787768
- nup60: nup60delta (deletion, cell growth assay) PMID:37787768
- nup61: nup61delta (deletion, cell growth assay) PMID:37787768
- nur1: nur1delta (deletion, cell growth assay) PMID:37787768
- nus1: nus1delta (deletion, cell growth assay) PMID:37787768
- oca8: oca8delta (deletion, cell growth assay) PMID:37787768
- oct1: oct1delta (deletion, cell growth assay) PMID:37787768
- ogm1: ogm1delta (deletion, cell growth assay) PMID:37787768
- ogm4: ogm4delta (deletion, cell growth assay) PMID:37787768
- osh3: osh3delta (deletion, cell growth assay) PMID:37787768
- osh41: osh41delta (deletion, cell growth assay) PMID:22252817; osh41delta (deletion, cell growth assay) PMID:37787768
- otg1: otg1delta (deletion, cell growth assay) PMID:37787768
- pac3: pac3delta (deletion, cell growth assay) PMID:37787768
- pac4: pac4delta (deletion, cell growth assay) PMID:37787768
- pal1: pal1delta (deletion, cell growth assay) PMID:22252817
- pan3: pan3delta (deletion, cell growth assay) PMID:37787768
- pan6 (pantoate--beta-alanine ligase Pan6): pan6delta (deletion, cell growth assay) PMID:37787768
- pap1: pap1delta (deletion, cell growth assay) PMID:30181366
- pas1: pas1delta (deletion, cell growth assay) PMID:37787768
- pbi2: pbi2delta (deletion, cell growth assay) PMID:37787768
- pca1: pca1delta (deletion, cell growth assay) PMID:37787768
- pcc1: pcc1delta (deletion, cell growth assay) PMID:37787768
- pcf1: pcf1delta (deletion, cell growth assay) PMID:37787768
- pcl1: pcl1delta (deletion, cell growth assay) PMID:37787768
- pdc201: pdc201delta (deletion, cell growth assay) PMID:37787768
- pdk1: pdk1delta (deletion, cell growth assay) PMID:37787768
- pds5 (sister chromatid cohesion factor Pds5): pds5delta (deletion, cell growth assay) PMID:22252817
- pep3: pep3delta (deletion, cell growth assay) PMID:37787768
- pet117: pet117delta (deletion, cell growth assay) PMID:37787768
- pet2: pet2delta (deletion, cell growth assay) PMID:37787768
- pex1: pex1delta (deletion, cell growth assay) PMID:37787768
- pex12: pex12delta (deletion, cell growth assay) PMID:37787768
- pex13: pex13delta (deletion, cell growth assay) PMID:37787768
